retrograde transport, vesicle recycling within Golgi
Danio rerio, Gene Ontology annotations

The retrograde movement of substances within the Golgi, mediated by COP I vesicles. Cis-Golgi vesicles are constantly moving forward through the Golgi stack by cisternal progression, eventually becoming trans-Golgi vesicles. They then selectively transport membrane and luminal proteins from the trans- to the medial-Golgi while leaving others behind in the trans-Golgi cisternae; similarly, they selectively move proteins from the medial- to the cis-Golgi.

Identifier: GO:0000301
Synonyms: retrograde (vesicle recycling within Golgi) transport
Parent terms: is a intra-Golgi vesicle-mediated transport
Aspect: biological process
Evidence codes: IBA biological aspect of ancestor

Genes annotated directly: involved in, IBA (5):
cog3, dop1b, golga5, cog4, cog6
